sparc
Homo sapiens, Harmonizome dataset GeneRIF Biological Term Annotations

secreted protein, acidic, cysteine-rich (osteonectin). This gene encodes a cysteine-rich acidic matrix-associated protein. The encoded protein is required for the collagen in bone to become calcified but is also involved in extracellular matrix synthesis and promotion of changes to cell shape. The gene product has been associated with tumor suppression but has also been correlated with metastasis based on changes to cell shape which can promote tumor cell invasion. [provided by RefSeq, Dec 2011] (NCBI Entrez Gene Database, 6678)

Set type: biological term
Association: gene-biological term associations from literature-supported statements describing functions of genes
Measurement: association by literature curation

Genes (70):
AKT1, ANPEP, APAF1, CAV1, CCN2, CD8A, CDKN1A, CDKN2A, COL1A1, CTNNB1, CTSB, CTSK, CXCL1, DAPK1, DCN, DCX, EDN3, ERN1, FGA, FGFR1, FHIT, FN1, FOXP3, FYN, GPC3,
HSPB1, ITGA2, ITGA5, ITGB1, ITGB4, KLF4, LAMC1, MAPK1, MDM2, MIR145, MIR29A, MME, MMP2, MMP3, MMP7, MMP9, MYCL, MYOC, NLRP2, PCDH10, PTEN, PTPRC, S100A4, SATB1, SFN,
SLC29A1, SLPI, SMOC1, SNAI2, SOD1, SOX4, SPARC, SPP1, SPRY1, STAB1, STAT3, SULF1, TGFB1, THBS1, THY1, TP53, TP53INP1, TSKU, UCHL1, VEGFA
